Relations of Saccharomyces cerevisiae SPG4 in curated interaction databases, through Pathway Commons

SPG4 interacts with NAB2 (BioGRID) [PMID 19840948]; SSA1 (IntAct) [PMID 19536198]; SSA2 (IntAct) [PMID 19536198].